tRNA-uridine aminocarboxypropyltransferase activity
Mus musculus, Gene Ontology annotations

Catalysis of the reaction: a uridine in tRNA + S-adenosyl-L-methionine = a 3-[(3S)-3-amino-3-carboxypropyl]uridine in tRNA + S-methyl-5'-thioadenosine + H+.

Identifier: GO:0016432
Parent terms: is a transferase activity, transferring alkyl or aryl (other than methyl) groups; is a catalytic activity, acting on a tRNA
Aspect: molecular function
Evidence codes: IBA biological aspect of ancestor; IEA electronic annotation; ISO sequence orthology; ISS sequence or structural similarity

Genes annotated directly (2):
- Dtwd1 (DTW domain containing 1): enables, IEA; ISS; IBA; ISO
- Dtwd2 (DTW domain containing 2): enables, IEA; ISS; ISO
